PMC5364060-NIHMS808256-supplement-supp table1.xlsx-ES Pathway Up - Genes-G2M Checkpoint
Homo sapiens, Enrichr library Rummagene signatures

Study: PMC5364060
Set type: gene sets mined from supplementary tables of open-access papers
Resource: https://rummagene.com/

Labelled up (71):
- EFNA5 (ephrin A5)
- EZH2 (enhancer of zeste 2 polycomb repressive complex 2 subunit)
- NUMA1 (nuclear mitotic apparatus protein 1)
- STIL (STIL centriolar assembly protein)
- MT1X (metallothionein 1X)
- ATF5 (activating transcription factor 5)
- EXO1 (exonuclease 1)
- CDC6 (cell division cycle 6)
- CHEK1 (checkpoint kinase 1)
- CDK4 (cyclin dependent kinase 4)
- AURKB (aurora kinase B)
- H2BC13 (H2B clustered histone 13)
- E2F1 (E2F transcription factor 1)
- NSD2 (nuclear receptor binding SET domain protein 2)
- GINS2 (GINS complex subunit 2)
- H2AZ2 (H2A.Z variant histone 2)
- MYBL2 (MYB proto-oncogene like 2)
- TNPO2 (transportin 2)
- KPNA2 (karyopherin subunit alpha 2)
- SLC38A1 (solute carrier family 38 member 1)
- CDC7 (cell division cycle 7)
- CHAF1A (chromatin assembly factor 1 subunit A)
- PRMT5 (protein arginine methyltransferase 5)
- FBXO5 (F-box protein 5)
- E2F2 (E2F transcription factor 2)
- NUP98 (nucleoporin 98 and 96 precursor)
- RPA2 (replication protein A2)
- BIRC5 (baculoviral IAP repeat containing 5)
- POLE (DNA polymerase epsilon, catalytic subunit)
- HUS1 (HUS1 checkpoint clamp component)
- PTTG2 (pituitary tumor-transforming 2)
- UCK2 (uridine-cytidine kinase 2)
- MCM6 (minichromosome maintenance complex component 6)
- TACC3 (transforming acidic coiled-coil containing protein 3)
- E2F4 (E2F transcription factor 4)
- MKI67 (marker of proliferation Ki-67)
- KIF4B (kinesin family member 4B)
- KIF4A (kinesin family member 4A)
- H2AX (H2A.X variant histone)
- PTTG1 (PTTG1 regulator of sister chromatid separation, securin)
- CDC25B (cell division cycle 25B)
- JPT1 (Jupiter microtubule associated homolog 1)
- TPX2 (TPX2 microtubule nucleation factor)
- MTF2 (metal response element binding transcription factor 2)
- NOLC1 (nucleolar and coiled-body phosphoprotein 1)
- MT2A (metallothionein 2A)
- ODF2 (outer dense fiber of sperm tails 2)
- PBK (PDZ binding kinase)
- NASP (nuclear autoantigenic sperm protein)
- H2AZ1 (H2A.Z variant histone 1)
- INCENP (inner centromere protein)
- PTTG3P (pituitary tumor-transforming 3, pseudogene)
- SMAD3 (SMAD family member 3)
- PML (PML nuclear body scaffold)
- TFDP1 (transcription factor Dp-1)
- POLA2 (DNA polymerase alpha 2, accessory subunit)
- LMNB1 (lamin B1)
- MCM3 (minichromosome maintenance complex component 3)
- PURA (purine rich element binding protein A)
- KIF22 (kinesin family member 22)
- TMPO (thymopoietin)
- SMC1A (structural maintenance of chromosomes 1A)
- TFDP3 (transcription factor Dp family member 3)
- RACGAP1 (Rac GTPase activating protein 1)
- TOP1 (DNA topoisomerase I)
- NUP50 (nucleoporin 50)
- MCM2 (minichromosome maintenance complex component 2)
- NUSAP1 (nucleolar and spindle associated protein 1)
- CCNA2 (cyclin A2)
- HMGN2 (high mobility group nucleosomal binding domain 2)
- PRC1 (protein regulator of cytokinesis 1)
